# NONHSAG015431

Organism: Homo sapiens
Source: miEAA, NPInter mature

microRNAs (31):
hsa-miR-130a-3p, hsa-miR-181b-3p, hsa-miR-23a-3p, hsa-miR-23b-3p, hsa-miR-23c, hsa-miR-25-3p, hsa-miR-29a-5p, hsa-miR-29b-2-5p, hsa-miR-300, hsa-miR-301b-3p, hsa-miR-30b-3p, hsa-miR-30e-3p, hsa-miR-324-3p, hsa-miR-346, hsa-miR-361-3p, hsa-miR-363-5p, hsa-miR-367-3p, hsa-miR-375-3p, hsa-miR-379-3p, hsa-miR-382-5p, hsa-miR-412-3p, hsa-miR-425-5p, hsa-miR-4262, hsa-miR-454-3p, hsa-miR-4782-5p,
hsa-miR-485-3p, hsa-miR-486-3p, hsa-miR-543, hsa-miR-6884-5p, hsa-miR-92a-1-5p, hsa-miR-92b-3p
